Organism: Mus musculus
Source: miEAA, miRTarBase mature

microRNAs (1):
- mmu-miR-24-3p

microRNA set: Myog
